Disease: congenital bile acid synthesis defect 5
Species: Rattus norvegicus
Database: Rat Genome Database disease ontology annotations
Description: A congenital bile acid synthesis defect characterized by hepatomegaly, liver fibrosis and failure, splenomegaly, and elevated plasma levels of bile acid intermediates that has material basis in homozygous mutation in the ABCD3 gene on chromosome 1p21.
Identifier: DOID:0111066
Synonyms: ABCD3-RELATED CONDITION; CBAS5
Parent terms: is a congenital bile acid synthesis defect
Evidence codes: ISO sequence orthology; ISS sequence or structural similarity

Genes annotated directly (1):
- Abcd3 (ATP binding cassette subfamily D member 3): ISO from OMIM; ISO from ClinVar PMID:25741868; ISS from MouseDO
